Organism: Gallus gallus
Source: Gene Ontology annotations
Aspect: molecular function
Evidence codes: IEA electronic annotation

Genes annotated directly (1):
- ADO: enables, IEA

GO term: cysteamine dioxygenase activity
Catalysis of the reaction: cysteamine + O2 = H+ + hypotaurine.
Identifier: GO:0047800
Parent terms: is a oxidoreductase activity, acting on single donors with incorporation of molecular oxygen, incorporation of two atoms of oxygen
